histone deacetylation (GO:0016575)
Drosophila melanogaster, FlyEnrichr library GO Biological Process GeneRIF

Set type: genes linked to the term through PubMed papers that mention both

Genes (16):
- 192347
- asf1 (anti-silencing factor 1)
- gro (groucho)
- HDAC1 (Histone deacetylase 1)
- HDAC3 (Histone deacetylase 3)
- Jra (Jun-related antigen)
- Kdm4A (Lysine demethylase 4A)
- Kdm5 (Lysine demethylase 5)
- Lsd-1 (Lipid storage droplet-1)
- N (Notch)
- Nap1 (Nucleosome assembly protein 1)
- p53 (p53)
- Pi3K92E (Phosphatidylinositol 3-kinase 92E)
- Sin3A (Sin3A)
- Sirt1 (Sirtuin 1)
- ttk (tramtrack)
